cone-rod dystrophy 19
Xenopus tropicalis, Alliance of Genome Resources disease annotations

A cone-rod dystrophy that has material basis in homozygous or compound heterozygous mutation in the TTLL5 gene on chromosome 14q24.

Identifier: DOID:0111025
Synonyms: CORD19; TTLL5-RELATED CONDITION; TTLL5-RELATED DISORDERS
Parent terms: is a cone-rod dystrophy; is a retinitis pigmentosa
Evidence codes: IEA electronic annotation

Associated genes (1):
- ttll5 (tubulin tyrosine ligase like 5): implicated via orthology, IEA based on TTLL5 (Hsa)
